GO term: regulation of MAPK cascade
Species: Drosophila melanogaster
Database: Gene Ontology annotations
Description: Any process that modulates the frequency, rate or extent of signal transduction mediated by the MAP kinase (MAPK) cascade.
Identifier: GO:0043408
Synonyms: regulation of MAP kinase cascade; regulation of MAP kinase kinase kinase cascade; regulation of MAPKKK cascade; regulation of mitogen activated protein kinase cascade; regulation of mitogen activated protein kinase kinase kinase cascade; regulation of mitogen-activated protein kinase cascade
Parent terms: is a regulation of intracellular signal transduction
Regulates: regulates MAPK cascade
Child terms with annotated genes: regulation of stress-activated MAPK cascade (4); negative regulation of MAPK cascade (54); positive regulation of MAPK cascade (74); regulation of JNK cascade (73); regulation of ERK1 and ERK2 cascade (47); regulation of p38MAPK cascade (3)
Aspect: biological process
Evidence codes: IBA biological aspect of ancestor; IMP mutant phenotype

Genes annotated directly (1):
- mbt (mushroom bodies tiny): involved in, IMP PMID:12490550; IBA

Genes annotated directly: involved in, IBA (5):
- drk (downstream of receptor kinase)
- hpo (hippo)
- msn (misshapen)
- Pak (p21-activated kinase)
- Pak3 (Pak3)

Further genes annotated to more specific terms (133):
Alg-2 ALiX Alk alph aos Aplip1 Ask1 Atg9 ATPsynD ave ben bnl btl Cbl Cdc37 Cdc42 Ced-12 CG10298 CG17917 CG6180 CG7054 CG7378 Cka Cln3 cnk
cno cpa cpb crc Crk CYLD Dhx15 Diap1 DopEcR ebi Egfr egr flw fmt Gadd45 Gbp1 grnd hppy htl HUWE1 ics InR jeb JMJD6 Kcmf1
krz ksr Lamtor1 Lkb1 lncRNA:acal lncRNA:Hsromega Lnk M1BP MAPk-Ak2 mbc mir-306 mir-79 Mkp MKP-4 Mkp3 Mnat9 Mnn1 Mos Nf-YB Nil park Pde8 PDZ-GEF peb Pebp1
PEK poe pont POSH PpV PTP-ER Ptp61F puc Pvf1 Pvr PXo Rab3-GEF Rac1 Raf Rala Rap1 Ras85D raw rdx RhoGAP5A Rnf146 rpr S6kII Sac1 sigmar
SkpA sl slim slpr sNPF sNPF-R spg spi spoon Spred Src42A stck step Strip sty syd Tak1 Tao Tnks tor Traf4 Traf6 tum Ubc6 Uev1A
Ufd4 Urm1 Usp47 Usp5 Vav vn Wnt2 XNP
